utilization of carbon source: decreased rate (galactose)
Saccharomyces cerevisiae S288C, Saccharomyces Genome Database phenotype annotations

Parent terms: is a utilization of carbon source: decreased rate

Genes whose perturbation gives this phenotype (393):
- ABF2: null, systematic mutation set PMID:24721214
- ABM1: null, systematic mutation set PMID:24721214
- ADH5: null, systematic mutation set PMID:24721214
- AEP3: null, systematic mutation set PMID:24721214
- AFG3: null, systematic mutation set PMID:24721214
- AIM10: null, systematic mutation set PMID:24721214
- AIM22: null, systematic mutation set PMID:24721214
- AIM26: null, systematic mutation set PMID:24721214
- ALD4: null, systematic mutation set PMID:24721214
- ANP1: null, systematic mutation set PMID:24721214
- APA2: null, systematic mutation set PMID:24721214
- ARA1: null, systematic mutation set PMID:24721214
- ARO2: null, systematic mutation set PMID:24721214
- ARO4: null, systematic mutation set PMID:24721214
- ATP1: null, systematic mutation set PMID:24721214
- ATP11: null, systematic mutation set PMID:24721214
- ATP12: null, systematic mutation set PMID:24721214
- ATP17: null, systematic mutation set PMID:24721214
- ATP22: null, systematic mutation set PMID:24721214
- ATP23: null, systematic mutation set PMID:24721214
- ATP25: null, systematic mutation set PMID:24721214
- ATP4: null, systematic mutation set PMID:24721214
- ATP5: null, systematic mutation set PMID:24721214
- ATP7: null, systematic mutation set PMID:24721214
- AVT5: null, systematic mutation set PMID:24721214
- BAS1: null, systematic mutation set PMID:24721214
- BCH2: null, systematic mutation set PMID:24721214
- BCS1: null, systematic mutation set PMID:24721214
- BDF2: null, systematic mutation set PMID:24721214
- BLI1: null, systematic mutation set PMID:24721214
- BMH1: null, systematic mutation set PMID:24721214
- BNA2: null, systematic mutation set PMID:24721214
- BOR1: null, systematic mutation set PMID:24721214
- BUD28: null, systematic mutation set PMID:24721214
- BUR2: null, systematic mutation set PMID:24721214
- CAT5: null, systematic mutation set PMID:24721214
- CBC2: null, systematic mutation set PMID:24721214
- CBP1: null, systematic mutation set PMID:24721214
- CBP2: null, systematic mutation set PMID:24721214
- CBP4: null, systematic mutation set PMID:24721214
- CBP6: null, systematic mutation set PMID:24721214
- CBS1: null, systematic mutation set PMID:24721214
- CBT1 (Cbt1p): null, systematic mutation set PMID:24721214
- CCM1: null, systematic mutation set PMID:24721214
- CDC73: null, systematic mutation set PMID:24721214
- CKB1: null, systematic mutation set PMID:24721214
- COA3: null, systematic mutation set PMID:24721214
- COA4: null, systematic mutation set PMID:24721214
- COG6: null, systematic mutation set PMID:24721214
- COQ1: null, systematic mutation set PMID:24721214
- COQ10: null, systematic mutation set PMID:24721214
- COQ2: null, systematic mutation set PMID:24721214
- COQ3 (hexaprenyldihydroxybenzoate methyltransferase): null, systematic mutation set PMID:24721214
- COQ4: null, systematic mutation set PMID:24721214
- COQ5 (2-hexaprenyl-6-methoxy-1,4-benzoquinone methyltransferase): null, systematic mutation set PMID:24721214
- COQ6: null, systematic mutation set PMID:24721214
- COQ8: null, systematic mutation set PMID:24721214
- COQ9: null, systematic mutation set PMID:24721214
- COR1: null, systematic mutation set PMID:24721214
- COX11: null, systematic mutation set PMID:24721214
- COX12 (cytochrome c oxidase subunit VIb): null, systematic mutation set PMID:24721214
- COX18: null, systematic mutation set PMID:24721214
- COX19: null, systematic mutation set PMID:24721214
- COX20: null, systematic mutation set PMID:24721214
- COX7: null, systematic mutation set PMID:24721214
- COX9: null, systematic mutation set PMID:24721214
- CSE2 (Cse2p): null, systematic mutation set PMID:24721214
- CTK1: null, systematic mutation set PMID:24721214
- CTK3: null, systematic mutation set PMID:24721214
- CTR1: null, systematic mutation set PMID:24721214
- CTR9: null, systematic mutation set PMID:24721214
- CYC3: null, systematic mutation set PMID:24721214
- CYT1: null, systematic mutation set PMID:24721214
- CYT2 (cytochrome c1 heme lyase CYT2): null, systematic mutation set PMID:24721214
- DAL1: null, systematic mutation set PMID:24721214
- DBF2: null, systematic mutation set PMID:24721214
- DBP3: null, systematic mutation set PMID:24721214
- DEG1: null, systematic mutation set PMID:24721214
- DFG5: null, systematic mutation set PMID:24721214
- DHH1: null, systematic mutation set PMID:24721214
- DIA4: null, systematic mutation set PMID:24721214
- DID2: null, systematic mutation set PMID:24721214
- DID4 (ESCRT-III subunit protein DID4): null, systematic mutation set PMID:24721214
- DMC1: null, systematic mutation set PMID:24721214
- DMO1: null, systematic mutation set PMID:24721214
- DOT6: null, systematic mutation set PMID:24721214
- DRN1: null, systematic mutation set PMID:24721214
- DUS3: null, systematic mutation set PMID:24721214
- EBS1: null, systematic mutation set PMID:24721214
- ELM1 (serine/threonine protein kinase ELM1): null, systematic mutation set PMID:24721214
- EMI1: null, systematic mutation set PMID:24721214
- ERG6: null, systematic mutation set PMID:24721214
- ETR1: null, systematic mutation set PMID:24721214
- FDO1: null, systematic mutation set PMID:24721214
- FIT2: null, systematic mutation set PMID:24721214
- FIT3: null, systematic mutation set PMID:24721214
- FMC1: null, systematic mutation set PMID:24721214
- FRE3: null, systematic mutation set PMID:24721214
- FRE5 (putative ferric-chelate reductase): null, systematic mutation set PMID:24721214
- FTR1: null, systematic mutation set PMID:24721214
- FUM1: null, systematic mutation set PMID:24721214
- FYV1: null, systematic mutation set PMID:24721214
- FZO1: null, systematic mutation set PMID:24721214
- GAL1 (galactokinase): null, systematic mutation set PMID:24721214
- GAL10: null, systematic mutation set PMID:24721214
- GAL2: null, systematic mutation set PMID:24721214
- GAL3: null, systematic mutation set PMID:24721214
- GAL4 (galactose-responsive transcription factor GAL4): null, systematic mutation set PMID:24721214
- GAL7: null, systematic mutation set PMID:24721214
- GAS1: null, systematic mutation set PMID:24721214
- GCV3: null, systematic mutation set PMID:24721214
- GEP3: null, systematic mutation set PMID:24721214
- GET2: null, systematic mutation set PMID:24721214
- GRE3: null, systematic mutation set PMID:24721214
- GRR1: null, systematic mutation set PMID:24721214
- GRX1: null, systematic mutation set PMID:24721214
- GSC2: null, systematic mutation set PMID:24721214
- GSH2: null, systematic mutation set PMID:24721214
- GUP1: null, systematic mutation set PMID:24721214
- HER2: null, systematic mutation set PMID:24721214
- HFA1: null, systematic mutation set PMID:24721214
- HOR7: null, systematic mutation set PMID:24721214
- HTA1: null, systematic mutation set PMID:24721214
- HTD2: null, systematic mutation set PMID:24721214
- HUL5: null, systematic mutation set PMID:24721214
- HUR1: null, systematic mutation set PMID:24721214
- IFM1: null, systematic mutation set PMID:24721214
- IGO2 (phosphatase regulator): null, systematic mutation set PMID:24721214
- IMG1: null, systematic mutation set PMID:24721214
- IMG2: null, systematic mutation set PMID:24721214
- IMP1: null, systematic mutation set PMID:24721214
- IMP2: null, systematic mutation set PMID:24721214
- INP1: null, systematic mutation set PMID:24721214
- IOC4: null, systematic mutation set PMID:24721214
- IRA2: null, systematic mutation set PMID:24721214
- IRC15: null, systematic mutation set PMID:24721214
- IRE1: null, systematic mutation set PMID:24721214
- ITC1: null, systematic mutation set PMID:24721214
- ITR1: null, systematic mutation set PMID:24721214
- IWR1: null, systematic mutation set PMID:24721214
- KEL3: null, systematic mutation set PMID:24721214
- KEX2: null, systematic mutation set PMID:24721214
- KGD2: null, systematic mutation set PMID:24721214
- KRE6: null, systematic mutation set PMID:24721214
- KSS1: null, systematic mutation set PMID:24721214
- LAT1: null, systematic mutation set PMID:24721214
- LDB16: null, systematic mutation set PMID:24721214
- LFT1 (Lft1p): null, systematic mutation set PMID:24721214
- LGE1: null, systematic mutation set PMID:24721214
- LHS1 (Hsp70 family chaperone LHS1): null, systematic mutation set PMID:24721214
- LIA1 (deoxyhypusine monooxygenase): null, systematic mutation set PMID:24721214
- LYS14 (Lys14p): null, systematic mutation set PMID:24721214
- MAC1: null, systematic mutation set PMID:24721214
- MAL33: null, systematic mutation set PMID:24721214
- MAP1: null, systematic mutation set PMID:24721214
- MCO32: null, systematic mutation set PMID:24721214
- MDL2: null, systematic mutation set PMID:24721214
- MDM35: null, systematic mutation set PMID:24721214
- MET14: null, systematic mutation set PMID:24721214
- MFM1: null, systematic mutation set PMID:24721214
- MGA2: null, systematic mutation set PMID:24721214
- MGM1: null, systematic mutation set PMID:24721214
- MHR1: null, systematic mutation set PMID:24721214
- MIP1: null, systematic mutation set PMID:24721214
- MIT1: null, systematic mutation set PMID:24721214
- MMR1: null, systematic mutation set PMID:24721214
- MNE1: null, systematic mutation set PMID:24721214
- MOG1: null, systematic mutation set PMID:24721214
- MON1: null, systematic mutation set PMID:24721214
- MRH4: null, systematic mutation set PMID:24721214
- MRM1: null, systematic mutation set PMID:24721214
- MRP1: null, systematic mutation set PMID:24721214
- MRP10: null, systematic mutation set PMID:24721214
- MRP20: null, systematic mutation set PMID:24721214
- MRP21: null, systematic mutation set PMID:24721214
- MRP7: null, systematic mutation set PMID:24721214
- MRPL10: null, systematic mutation set PMID:24721214
- MRPL15: null, systematic mutation set PMID:24721214
- MRPL16 (mitochondrial 54S ribosomal protein uL16m MRPL16): null, systematic mutation set PMID:24721214
- MRPL17: null, systematic mutation set PMID:24721214
- MRPL20: null, systematic mutation set PMID:24721214
- MRPL22 (mitochondrial 54S ribosomal protein uL22m MRPL22): null, systematic mutation set PMID:24721214
- MRPL23: null, systematic mutation set PMID:24721214
- MRPL27: null, systematic mutation set PMID:24721214
- MRPL32: null, systematic mutation set PMID:24721214
- MRPL35: null, systematic mutation set PMID:24721214
- MRPL37: null, systematic mutation set PMID:24721214
- MRPL38: null, systematic mutation set PMID:24721214
- MRPL4: null, systematic mutation set PMID:24721214
- MRPL40: null, systematic mutation set PMID:24721214
- MRPL49: null, systematic mutation set PMID:24721214
- MRPL51 (mitochondrial 54S ribosomal protein mL43 MRPL51): null, systematic mutation set PMID:24721214
- MRPL7: null, systematic mutation set PMID:24721214
- MRPL8: null, systematic mutation set PMID:24721214
- MRPL9: null, systematic mutation set PMID:24721214
- MRPS12: null, systematic mutation set PMID:24721214
- MRPS16: null, systematic mutation set PMID:24721214
- MRPS35: null, systematic mutation set PMID:24721214
- MRPS5: null, systematic mutation set PMID:24721214
- MRPS8: null, systematic mutation set PMID:24721214
- MSE1: null, systematic mutation set PMID:24721214
- MSH1: null, systematic mutation set PMID:24721214
- MSH3: null, systematic mutation set PMID:24721214
- MSS18: null, systematic mutation set PMID:24721214
- MSS51 (Mss51p): null, systematic mutation set PMID:24721214
- MST1: null, systematic mutation set PMID:24721214
- MSW1: null, systematic mutation set PMID:24721214
- MTF1: null, systematic mutation set PMID:24721214
- MTF2: null, systematic mutation set PMID:24721214
- MTG1: null, systematic mutation set PMID:24721214
- MTG2: null, systematic mutation set PMID:24721214
- MTM1: null, systematic mutation set PMID:24721214
- MTQ2: null, systematic mutation set PMID:24721214
- NAM2: null, systematic mutation set PMID:24721214
- NBP2: null, systematic mutation set PMID:24721214
- NCS2: null, systematic mutation set PMID:24721214
- NDE1: null, systematic mutation set PMID:24721214
- NDI1: null, systematic mutation set PMID:24721214
- NEM1: null, systematic mutation set PMID:24721214
- NMA1: null, systematic mutation set PMID:24721214
- NST1: null, systematic mutation set PMID:24721214
- NUP120: null, systematic mutation set PMID:24721214
- NVJ2: null, systematic mutation set PMID:24721214
- OCT1: null, systematic mutation set PMID:24721214
- OPI9: null, systematic mutation set PMID:24721214
- ORM1: null, systematic mutation set PMID:24721214
- OSH2: null, systematic mutation set PMID:24721214
- OSH3: null, systematic mutation set PMID:24721214
- OXA1: null, systematic mutation set PMID:24721214
- OXR1: null, systematic mutation set PMID:24721214
- PAL2: null, systematic mutation set PMID:24721214
- PAT1: null, systematic mutation set PMID:24721214
- PCP1: null, systematic mutation set PMID:24721214
- PDX1: null, systematic mutation set PMID:24721214
- PEF1: null, systematic mutation set PMID:24721214
- PEP5: null, systematic mutation set PMID:24721214
- PET100: null, systematic mutation set PMID:24721214
- PET111: null, systematic mutation set PMID:24721214
- PET117: null, systematic mutation set PMID:24721214
- PET130: null, systematic mutation set PMID:24721214
- PET309: null, systematic mutation set PMID:24721214
- PET494: null, systematic mutation set PMID:24721214
- PET54: null, systematic mutation set PMID:24721214
- PEX32: null, systematic mutation set PMID:24721214
- PGM2: null, systematic mutation set PMID:24721214
- PHM8: null, systematic mutation set PMID:24721214
- PHO2 (Pho2p): null, systematic mutation set PMID:24721214
- PHO23: null, systematic mutation set PMID:24721214
- PHO85: null, systematic mutation set PMID:24721214
- PHR1: null, systematic mutation set PMID:24721214
- PMR1: null, systematic mutation set PMID:24721214
- POC4: null, systematic mutation set PMID:24721214
- POP2: null, systematic mutation set PMID:24721214
- POR1: null, systematic mutation set PMID:24721214
- PPA2: null, systematic mutation set PMID:24721214
- PRS2: null, systematic mutation set PMID:24721214
- PSG1: null, systematic mutation set PMID:24721214
- PSY1: null, systematic mutation set PMID:24721214
- PTH1 (aminoacyl-tRNA hydrolase): null, systematic mutation set PMID:24721214
- QCR2: null, systematic mutation set PMID:24721214
- QCR7 (ubiquinol--cytochrome-c reductase subunit 7): null, systematic mutation set PMID:24721214
- QCR8: null, systematic mutation set PMID:24721214
- QCR9 (ubiquinol--cytochrome-c reductase subunit 9): null, systematic mutation set PMID:24721214
- QRI5: null, systematic mutation set PMID:24721214
- RAD24: null, systematic mutation set PMID:24721214
- RAD54: null, systematic mutation set PMID:24721214
- REG1: null, systematic mutation set PMID:24721214
- RHO4: null, systematic mutation set PMID:24721214
- RIM9: null, systematic mutation set PMID:24721214
- RIP1: null, systematic mutation set PMID:24721214
- RMD9: null, systematic mutation set PMID:24721214
- ROT2: null, systematic mutation set PMID:24721214
- RPE1: null, systematic mutation set PMID:24721214
- RPL27A: null, systematic mutation set PMID:24721214
- RPL39: null, systematic mutation set PMID:24721214
- RPS6A: null, systematic mutation set PMID:24721214
- RRG1: null, systematic mutation set PMID:24721214
- RRG7: null, systematic mutation set PMID:24721214
- RRG8: null, systematic mutation set PMID:24721214
- RRG9: null, systematic mutation set PMID:24721214
- RRT16: null, systematic mutation set PMID:24721214
- RSC2: null, systematic mutation set PMID:24721214
- RSM18: null, systematic mutation set PMID:24721214
- RSM19: null, systematic mutation set PMID:24721214
- RSM23: null, systematic mutation set PMID:24721214
- RSM26 (mitochondrial 37S ribosomal protein mS42 RSM26): null, systematic mutation set PMID:24721214
- RSM7: null, systematic mutation set PMID:24721214
- RTC2: null, systematic mutation set PMID:24721214
- RTG2: null, systematic mutation set PMID:24721214
- RTT103: null, systematic mutation set PMID:24721214
- RUB1: null, systematic mutation set PMID:24721214
- RVS161 (amphiphysin-like protein RVS161): null, systematic mutation set PMID:24721214
- SAP4: null, systematic mutation set PMID:24721214
- SBE22: null, systematic mutation set PMID:24721214
- SCO1: null, systematic mutation set PMID:24721214
- SEC22: null, systematic mutation set PMID:24721214
- SHY1: null, systematic mutation set PMID:24721214
- SIF2: null, systematic mutation set PMID:24721214
- SIR1: null, systematic mutation set PMID:24721214
- SLM4: null, systematic mutation set PMID:24721214
- SLS1: null, systematic mutation set PMID:24721214
- SNF2: null, systematic mutation set PMID:24721214
- SNF7: null, systematic mutation set PMID:24721214
- SOV1: null, systematic mutation set PMID:24721214
- SPT4: null, systematic mutation set PMID:24721214
- SRB2: null, systematic mutation set PMID:24721214
- SSN2: null, systematic mutation set PMID:24721214
- SSN3: null, systematic mutation set PMID:24721214
- SSN8: null, systematic mutation set PMID:24721214
- SUB1: null, systematic mutation set PMID:24721214
- SUV3: null, systematic mutation set PMID:24721214
- SWC5: null, systematic mutation set PMID:24721214
- SWI6: null, systematic mutation set PMID:24721214
- SWS2: null, systematic mutation set PMID:24721214
- TCO89: null, systematic mutation set PMID:24721214
- TEF4: null, systematic mutation set PMID:24721214
- TFB5: null, systematic mutation set PMID:24721214
- THI7 (thiamine transporter THI7): null, systematic mutation set PMID:24721214
- THP1: null, systematic mutation set PMID:24721214
- TIR2: null, systematic mutation set PMID:24721214
- TMA23: null, systematic mutation set PMID:24721214
- TPK1: null, systematic mutation set PMID:24721214
- TPM2: null, systematic mutation set PMID:24721214
- TPS2: null, systematic mutation set PMID:24721214
- TRE1: null, systematic mutation set PMID:24721214
- TRM7: null, systematic mutation set PMID:24721214
- TRP4: null, systematic mutation set PMID:24721214
- TSA2: null, systematic mutation set PMID:24721214
- TUS1: null, systematic mutation set PMID:24721214
- UBR2: null, systematic mutation set PMID:24721214
- UFD2 (ubiquitin-ubiquitin ligase UFD2): null, systematic mutation set PMID:24721214
- VAM10: null, systematic mutation set PMID:24721214
- VEL1 (Vel1p): null, systematic mutation set PMID:24721214
- VHR2: null, systematic mutation set PMID:24721214
- VHS2: null, systematic mutation set PMID:24721214
- VID28 (glucose-induced degradation complex subunit VID28): null, systematic mutation set PMID:24721214
- VMA2: null, systematic mutation set PMID:24721214
- VMA21: null, systematic mutation set PMID:24721214
- VMS1: null, systematic mutation set PMID:24721214
- VPS1: null, systematic mutation set PMID:24721214
- VPS33: null, systematic mutation set PMID:24721214
- VPS45: null, systematic mutation set PMID:24721214
- VPS54: null, systematic mutation set PMID:24721214
- VPS61: null, systematic mutation set PMID:24721214
- VPS71: null, systematic mutation set PMID:24721214
- YAP1801: null, systematic mutation set PMID:24721214
- YBL100C: null, systematic mutation set PMID:24721214
- YBR144C: null, systematic mutation set PMID:24721214
- YBR196C-A: null, systematic mutation set PMID:24721214
- YCL022C: null, systematic mutation set PMID:24721214
- YCX1: null, systematic mutation set PMID:24721214
- YDL050C: null, systematic mutation set PMID:24721214
- YDR048C: null, systematic mutation set PMID:24721214
- YDR114C: null, systematic mutation set PMID:24721214
- YDR230W: null, systematic mutation set PMID:24721214
- YDR290W: null, systematic mutation set PMID:24721214
- YDR431W: null, systematic mutation set PMID:24721214
- YDR442W: null, systematic mutation set PMID:24721214
- YER091C-A: null, systematic mutation set PMID:24721214
- YFL032W: null, systematic mutation set PMID:24721214
- YGL072C: null, systematic mutation set PMID:24721214
- YGL140C: null, systematic mutation set PMID:24721214
- YGL149W: null, systematic mutation set PMID:24721214
- YGR025W (uncharacterized protein): null, systematic mutation set PMID:24721214
- YGR064W: null, systematic mutation set PMID:24721214
- YHM2: null, systematic mutation set PMID:24721214
- YHP1: null, systematic mutation set PMID:24721214
- YHR078W: null, systematic mutation set PMID:24721214
- YJL120W: null, systematic mutation set PMID:24721214
- YJL169W: null, systematic mutation set PMID:24721214
- YJR114W: null, systematic mutation set PMID:24721214
- YKL169C: null, systematic mutation set PMID:24721214
- YKR012C: null, systematic mutation set PMID:24721214
- YLL047W: null, systematic mutation set PMID:24721214
- YLR041W: null, systematic mutation set PMID:24721214
- YLR202C: null, systematic mutation set PMID:24721214
- YLR296W: null, systematic mutation set PMID:24721214
- YLR358C: null, systematic mutation set PMID:24721214
- YMC2: null, systematic mutation set PMID:24721214
- YML012C-A: null, systematic mutation set PMID:24721214
- YMR262W: null, systematic mutation set PMID:24721214
- YNL011C: null, systematic mutation set PMID:24721214
- YNL120C: null, systematic mutation set PMID:24721214
- YNL184C: null, systematic mutation set PMID:24721214
- YNR025C: null, systematic mutation set PMID:24721214
- YOL131W: null, systematic mutation set PMID:24721214
- YPL077C (uncharacterized protein): null, systematic mutation set PMID:24721214
- YPR012W: null, systematic mutation set PMID:24721214
- YPR195C (uncharacterized protein): null, systematic mutation set PMID:24721214
- YPT52 (Rab family GTPase YPT52): null, systematic mutation set PMID:24721214
- YPT7 (Rab family GTPase YPT7): null, systematic mutation set PMID:24721214
- YTA12: null, systematic mutation set PMID:24721214
- ZUO1: null, systematic mutation set PMID:24721214
